# response to transition metal nanoparticle

Organism: Mus musculus
Source: Gene Ontology annotations
Aspect: biological process
Evidence codes: IEA electronic annotation; ISO sequence orthology

Any process that results in a change in state or activity of a cell or an organism (in terms of movement, secretion, enzyme production, gene expression, etc.) as a result of a transition metal nanoparticle.

Genes annotated directly (1):
- Got1 (glutamic-oxaloacetic transaminase 1, soluble): involved in, ISO; IEA

Further genes annotated to more specific terms (1):
- Mpo (myeloperoxidase)

Identifier: GO:1990267
Parent terms: is a response to chemical
Child terms with annotated genes: response to gold nanoparticle (1)
